Disease: carotid artery thrombosis
Species: Rattus norvegicus
Database: Rat Genome Database disease ontology annotations
Description: Blood clot formation in any part of the CAROTID ARTERIES. This may produce CAROTID STENOSIS or occlusion of the vessel, leading to TRANSIENT ISCHEMIC ATTACK; CEREBRAL INFARCTION; or AMAUROSIS FUGAX.
Identifier: DOID:3410
Synonyms: carotid artery thromboses; Carotid Thrombosis; Common Carotid Artery Thrombosis; External Carotid Artery Thrombosis; internal carotid artery thrombosis
Parent terms: is a carotid artery disease; is a intracranial thrombosis
Evidence codes: ISO sequence orthology

Genes annotated directly (10):
- Thbd (thrombomodulin): ISO PMID:21885846
- Klkb1 (kallikrein B1): ISO from CTD PMID:25339356
- F3 (coagulation factor III, tissue factor): ISO PMID:17969370
- Hmox1 (heme oxygenase 1): treatment, ISO PMID:23590132
- Gp1bb (glycoprotein Ib platelet subunit beta): ISO PMID:17095718
- Tlr2 (toll-like receptor 2): ISO PMID:28572286
- Stxbp2 (syntaxin binding protein 2): ISO from CTD PMID:30696774
- Itga2b (integrin subunit alpha 2b): ISO from CTD PMID:1605806
- Itgb3 (integrin subunit beta 3): ISO from CTD PMID:1605806
- Serpind1 (serpin family D member 1): ISO from CTD PMID:11805133
